localization (GO:0051179)
Homo sapiens, miEAA, GO Annotations indirect mature

microRNAs (804):
hsa-miR-29a-3p, hsa-miR-548d-3p, hsa-miR-1255b-5p, hsa-miR-3689b-5p, hsa-miR-196b-5p, hsa-miR-367-3p, hsa-miR-1910-3p, hsa-miR-7158-3p, hsa-miR-3925-3p, hsa-miR-579-3p, hsa-miR-6728-5p, hsa-miR-8070, hsa-miR-4766-5p, hsa-miR-4649-5p, hsa-miR-550a-3p, hsa-miR-4711-3p, hsa-miR-6799-3p, hsa-miR-6769b-3p, hsa-miR-526b-3p, hsa-miR-27b-3p, hsa-miR-4531, hsa-miR-6848-3p, hsa-miR-675-5p, hsa-miR-211-5p, hsa-miR-425-5p,
hsa-miR-744-3p, hsa-miR-208a-5p, hsa-miR-577, hsa-miR-590-3p, hsa-miR-33b-3p, hsa-miR-4446-5p, hsa-miR-374b-5p, hsa-miR-19b-3p, hsa-miR-3117-5p, hsa-miR-1276, hsa-miR-648, hsa-miR-149-5p, hsa-miR-6763-5p, hsa-miR-450a-2-3p, hsa-miR-362-3p, hsa-miR-155-5p, hsa-miR-378a-5p, hsa-miR-4662a-5p, hsa-miR-3173-5p, hsa-miR-6779-5p, hsa-miR-655-3p, hsa-miR-6800-3p, hsa-miR-595, hsa-miR-758-3p, hsa-miR-6879-3p,
hsa-miR-496, hsa-miR-6504-5p, hsa-miR-106b-5p, hsa-miR-4799-5p, hsa-miR-423-5p, hsa-miR-650, hsa-miR-137-3p, hsa-miR-939-5p, hsa-miR-1236-3p, hsa-miR-449a, hsa-miR-1228-5p, hsa-miR-483-3p, hsa-miR-3169, hsa-miR-647, hsa-miR-4487, hsa-miR-4676-3p, hsa-miR-3675-3p, hsa-miR-4514, hsa-miR-1179, hsa-miR-6504-3p, hsa-miR-610, hsa-miR-323a-3p, hsa-miR-570-3p, hsa-miR-3605-5p, hsa-miR-656-3p,
hsa-miR-6775-3p, hsa-miR-583, hsa-miR-5585-5p, hsa-miR-1178-5p, hsa-miR-6864-3p, hsa-miR-18b-5p, hsa-miR-410-3p, hsa-miR-3929, hsa-miR-381-3p, hsa-miR-429, hsa-miR-520e-3p, hsa-miR-6735-5p, hsa-miR-3190-5p, hsa-miR-574-3p, hsa-miR-4301, hsa-miR-6875-3p, hsa-miR-212-3p, hsa-miR-7977, hsa-miR-548at-3p, hsa-miR-4470, hsa-miR-9-5p, hsa-miR-542-3p, hsa-miR-4723-3p, hsa-miR-6727-3p, hsa-miR-143-3p,
hsa-miR-6819-3p, hsa-miR-6764-3p, hsa-miR-512-5p, hsa-miR-7703, hsa-miR-3652, hsa-miR-6857-5p, hsa-miR-2467-3p, hsa-miR-519e-5p, hsa-miR-605-5p, hsa-miR-452-5p, hsa-miR-6883-5p, hsa-miR-17-5p, hsa-miR-4753-3p, hsa-miR-3163, hsa-miR-6785-5p, hsa-miR-6818-5p, hsa-miR-302c-3p, hsa-miR-146a-5p, hsa-miR-5685, hsa-miR-548f-5p, hsa-miR-424-5p, hsa-miR-4659b-3p, hsa-miR-4683, hsa-miR-6866-3p, hsa-miR-222-3p,
hsa-miR-4496, hsa-miR-3925-5p, hsa-miR-6893-3p, hsa-miR-5692b, hsa-miR-96-3p, hsa-miR-885-5p, hsa-let-7a-3p, hsa-miR-4690-3p, hsa-miR-7156-5p, hsa-miR-3189-5p, hsa-miR-98-3p, hsa-miR-6739-3p, hsa-miR-3156-3p, hsa-miR-3191-5p, hsa-miR-4789-3p, hsa-miR-4330, hsa-miR-3679-5p, hsa-miR-1249-3p, hsa-miR-4776-3p, hsa-miR-186-5p, hsa-miR-548j-3p, hsa-miR-16-5p, hsa-miR-4659a-3p, hsa-miR-629-3p, hsa-miR-3157-5p,
hsa-miR-2110, hsa-miR-628-5p, hsa-miR-122-5p, hsa-miR-15b-5p, hsa-miR-4733-3p, hsa-miR-4452, hsa-miR-6754-3p, hsa-miR-1237-3p, hsa-miR-5701, hsa-miR-611, hsa-miR-3662, hsa-miR-1207-5p, hsa-miR-4310, hsa-miR-6773-3p, hsa-miR-6809-3p, hsa-miR-939-3p, hsa-miR-1253, hsa-miR-3674, hsa-miR-548aj-3p, hsa-miR-4699-5p, hsa-miR-4759, hsa-miR-522-3p, hsa-miR-1291, hsa-miR-3131, hsa-miR-363-3p,
hsa-miR-548ay-3p, hsa-miR-6799-5p, hsa-miR-182-5p, hsa-miR-1468-3p, hsa-miR-619-5p, hsa-miR-4635, hsa-miR-4668-5p, hsa-miR-515-5p, hsa-miR-670-5p, hsa-miR-3622b-5p, hsa-miR-128-3p, hsa-miR-944, hsa-miR-526b-5p, hsa-miR-302d-3p, hsa-miR-8089, hsa-miR-7850-5p, hsa-miR-221-3p, hsa-miR-340-5p, hsa-miR-142-5p, hsa-miR-4272, hsa-miR-3912-3p, hsa-miR-152-3p, hsa-miR-613, hsa-miR-29c-3p, hsa-miR-4743-3p,
hsa-miR-668-5p, hsa-miR-374b-3p, hsa-miR-5692c, hsa-miR-125b-5p, hsa-miR-6888-5p, hsa-miR-6513-5p, hsa-miR-4742-5p, hsa-miR-1270, hsa-miR-6793-3p, hsa-miR-330-5p, hsa-miR-1278, hsa-miR-4279, hsa-miR-4284, hsa-miR-4672, hsa-miR-760, hsa-miR-6877-3p, hsa-miR-92b-3p, hsa-miR-6737-3p, hsa-miR-200c-3p, hsa-miR-93-3p, hsa-miR-365b-3p, hsa-miR-132-3p, hsa-miR-3180-5p, hsa-miR-4720-3p, hsa-miR-5191,
hsa-miR-449b-5p, hsa-miR-548aj-5p, hsa-miR-224-5p, hsa-miR-548e-3p, hsa-miR-6515-3p, hsa-miR-4494, hsa-miR-4700-3p, hsa-miR-3616-3p, hsa-miR-4323, hsa-miR-195-3p, hsa-miR-4257, hsa-miR-200b-3p, hsa-miR-6837-3p, hsa-miR-3916, hsa-miR-603, hsa-miR-4423-5p, hsa-miR-6126, hsa-miR-520d-5p, hsa-miR-548as-3p, hsa-miR-205-5p, hsa-miR-6508-5p, hsa-miR-30e-3p, hsa-miR-4266, hsa-miR-4524a-3p, hsa-miR-335-3p,
hsa-miR-3689e, hsa-miR-129-2-3p, hsa-miR-499a-5p, hsa-miR-1297, hsa-miR-587, hsa-miR-1207-3p, hsa-miR-4712-5p, hsa-miR-877-5p, hsa-miR-203b-3p, hsa-miR-136-5p, hsa-miR-3683, hsa-miR-6089, hsa-miR-574-5p, hsa-miR-548v, hsa-miR-1185-1-3p, hsa-miR-770-5p, hsa-miR-34b-3p, hsa-miR-548az-3p, hsa-miR-4465, hsa-miR-4687-5p, hsa-miR-8057, hsa-miR-889-3p, hsa-miR-6817-3p, hsa-miR-6849-3p, hsa-miR-585-5p,
hsa-miR-620, hsa-miR-6844, hsa-miR-548at-5p, hsa-miR-188-5p, hsa-miR-4787-3p, hsa-miR-548ai, hsa-miR-548an, hsa-miR-2052, hsa-miR-513b-5p, hsa-miR-4255, hsa-miR-3926, hsa-miR-6890-3p, hsa-miR-129-1-3p, hsa-miR-664a-5p, hsa-miR-8073, hsa-miR-1288-5p, hsa-miR-4692, hsa-miR-372-3p, hsa-miR-4742-3p, hsa-miR-548e-5p, hsa-miR-6865-3p, hsa-miR-4700-5p, hsa-miR-622, hsa-miR-4524b-5p, hsa-miR-4667-5p,
hsa-miR-3686, hsa-miR-5689, hsa-miR-548ah-3p, hsa-miR-320a-3p, hsa-miR-330-3p, hsa-miR-8063, hsa-miR-21-5p, hsa-miR-1324, hsa-miR-3133, hsa-miR-3183, hsa-miR-586, hsa-miR-204-5p, hsa-miR-519b-3p, hsa-miR-181a-5p, hsa-miR-570-5p, hsa-miR-6134, hsa-miR-5581-3p, hsa-miR-99b-3p, hsa-miR-6720-3p, hsa-miR-122b-5p, hsa-miR-4748, hsa-miR-224-3p, hsa-miR-1827, hsa-miR-6131, hsa-miR-3663-5p,
hsa-miR-6854-5p, hsa-miR-20a-5p, hsa-miR-5690, hsa-miR-548a-3p, hsa-miR-3609, hsa-miR-6513-3p, hsa-miR-302a-3p, hsa-miR-7106-5p, hsa-miR-190a-5p, hsa-miR-106a-5p, hsa-miR-3606-5p, hsa-miR-5572, hsa-miR-561-3p, hsa-miR-4697-3p, hsa-miR-6505-5p, hsa-miR-6792-5p, hsa-miR-5693, hsa-miR-646, hsa-miR-6879-5p, hsa-miR-382-5p, hsa-miR-4736, hsa-miR-2115-3p, hsa-miR-4639-3p, hsa-miR-652-3p, hsa-miR-6776-3p,
hsa-miR-4464, hsa-miR-15a-5p, hsa-miR-6864-5p, hsa-miR-4499, hsa-miR-1226-3p, hsa-miR-6845-3p, hsa-miR-1267, hsa-miR-3689f, hsa-miR-34c-5p, hsa-miR-520f-3p, hsa-miR-377-5p, hsa-miR-8055, hsa-miR-186-3p, hsa-miR-4503, hsa-miR-4269, hsa-miR-149-3p, hsa-miR-30c-5p, hsa-miR-5588-3p, hsa-miR-554, hsa-miR-298, hsa-miR-4504, hsa-miR-1-3p, hsa-miR-4793-3p, hsa-miR-6086, hsa-miR-7151-3p,
hsa-miR-148b-3p, hsa-miR-6824-3p, hsa-miR-6779-3p, hsa-miR-185-5p, hsa-miR-1265, hsa-miR-130b-5p, hsa-miR-365a-3p, hsa-miR-3160-5p, hsa-miR-26a-5p, hsa-miR-4511, hsa-miR-374c-5p, hsa-miR-324-5p, hsa-miR-3672, hsa-miR-376c-3p, hsa-miR-4755-5p, hsa-miR-3613-5p, hsa-miR-4685-3p, hsa-miR-375-3p, hsa-miR-124-3p, hsa-miR-6790-3p, hsa-miR-6124, hsa-miR-4745-3p, hsa-miR-4273, hsa-miR-7150, hsa-miR-181b-5p,
hsa-miR-4643, hsa-miR-6768-5p, hsa-miR-6873-3p, hsa-miR-3175, hsa-miR-6720-5p, hsa-let-7f-1-3p, hsa-miR-103a-2-5p, hsa-miR-3145-5p, hsa-miR-6499-3p, hsa-miR-3117-3p, hsa-miR-1911-3p, hsa-miR-22-5p, hsa-miR-4677-5p, hsa-miR-374a-5p, hsa-miR-3150a-3p, hsa-miR-519e-3p, hsa-miR-500a-3p, hsa-miR-3148, hsa-miR-5580-3p, hsa-miR-6758-3p, hsa-miR-4698, hsa-miR-548h-3p, hsa-miR-6729-5p, hsa-miR-576-5p, hsa-miR-5007-5p,
hsa-miR-96-5p, hsa-miR-3667-3p, hsa-miR-27a-3p, hsa-miR-548c-3p, hsa-miR-199b-5p, hsa-miR-3912-5p, hsa-miR-519a-3p, hsa-miR-219a-2-3p, hsa-miR-8077, hsa-miR-4457, hsa-miR-30a-5p, hsa-miR-6823-3p, hsa-miR-6501-5p, hsa-miR-488-5p, hsa-miR-1248, hsa-miR-4661-5p, hsa-miR-3166, hsa-miR-6502-3p, hsa-miR-4433b-3p, hsa-miR-4438, hsa-miR-922, hsa-miR-4747-3p, hsa-miR-5006-3p, hsa-miR-4444, hsa-miR-6506-5p,
hsa-miR-769-3p, hsa-miR-4480, hsa-miR-615-3p, hsa-miR-6833-3p, hsa-miR-153-3p, hsa-miR-548ac, hsa-miR-187-5p, hsa-miR-4726-3p, hsa-miR-4768-5p, hsa-miR-4695-3p, hsa-miR-361-5p, hsa-miR-145-5p, hsa-miR-181d-5p, hsa-miR-660-5p, hsa-miR-4794, hsa-miR-518c-5p, hsa-miR-1233-3p, hsa-miR-6512-5p, hsa-miR-4750-3p, hsa-miR-193b-3p, hsa-miR-3137, hsa-let-7a-5p, hsa-miR-29b-3p, hsa-miR-520d-3p, hsa-miR-6842-3p,
hsa-miR-6808-3p, hsa-miR-490-5p, hsa-miR-6872-3p, hsa-miR-4773, hsa-miR-4260, hsa-miR-1225-3p, hsa-miR-208b-5p, hsa-miR-374a-3p, hsa-miR-665, hsa-miR-4728-5p, hsa-miR-6843-3p, hsa-miR-501-5p, hsa-miR-339-5p, hsa-miR-19b-2-5p, hsa-miR-7852-3p, hsa-miR-195-5p, hsa-miR-1976, hsa-miR-6804-3p, hsa-miR-16-1-3p, hsa-miR-124-5p, hsa-miR-142-3p, hsa-miR-3689c, hsa-miR-6810-5p, hsa-miR-513c-3p, hsa-miR-202-3p,
hsa-miR-101-5p, hsa-miR-3658, hsa-miR-206, hsa-miR-7846-3p, hsa-miR-520f-5p, hsa-miR-129-5p, hsa-miR-6825-5p, hsa-miR-4311, hsa-miR-4430, hsa-miR-4797-5p, hsa-miR-599, hsa-miR-1304-3p, hsa-miR-5696, hsa-miR-369-3p, hsa-miR-548t-3p, hsa-miR-525-5p, hsa-miR-3689a-5p, hsa-miR-329-3p, hsa-miR-3064-5p, hsa-miR-10b-5p, hsa-miR-3161, hsa-miR-221-5p, hsa-miR-651-3p, hsa-miR-6866-5p, hsa-miR-548f-3p,
hsa-miR-194-3p, hsa-miR-548ap-3p, hsa-miR-524-5p, hsa-miR-548ah-5p, hsa-miR-7843-5p, hsa-miR-199a-5p, hsa-miR-520a-3p, hsa-miR-4729, hsa-miR-544a, hsa-miR-7157-5p, hsa-miR-2053, hsa-miR-181c-5p, hsa-miR-1538, hsa-miR-548aa, hsa-miR-5694, hsa-miR-329-5p, hsa-miR-205-3p, hsa-miR-5089-5p, hsa-miR-125a-3p, hsa-miR-548ag, hsa-miR-548m, hsa-miR-4290, hsa-miR-488-3p, hsa-miR-4632-5p, hsa-miR-4537,
hsa-miR-571, hsa-miR-216a-5p, hsa-miR-767-5p, hsa-miR-432-5p, hsa-miR-302b-3p, hsa-miR-148a-5p, hsa-miR-4695-5p, hsa-miR-1185-2-3p, hsa-miR-548ba, hsa-miR-5692a, hsa-miR-208a-3p, hsa-miR-19a-5p, hsa-miR-3156-5p, hsa-miR-412-3p, hsa-miR-4436b-3p, hsa-miR-5089-3p, hsa-miR-4646-3p, hsa-miR-624-3p, hsa-miR-4276, hsa-miR-1252-5p, hsa-miR-19b-1-5p, hsa-miR-4644, hsa-miR-29b-1-5p, hsa-miR-208b-3p, hsa-miR-5680,
hsa-miR-548s, hsa-miR-197-3p, hsa-miR-6752-3p, hsa-miR-6728-3p, hsa-miR-466, hsa-miR-6838-5p, hsa-miR-3125, hsa-miR-450b-3p, hsa-miR-1255a, hsa-miR-6078, hsa-miR-455-5p, hsa-miR-326, hsa-miR-6868-5p, hsa-miR-345-3p, hsa-miR-5585-3p, hsa-miR-1287-3p, hsa-miR-127-5p, hsa-miR-497-5p, hsa-let-7f-2-3p, hsa-miR-6807-5p, hsa-miR-125b-2-3p, hsa-miR-93-5p, hsa-miR-7114-3p, hsa-miR-3160-3p, hsa-miR-625-3p,
hsa-miR-6871-3p, hsa-miR-942-5p, hsa-miR-3617-5p, hsa-miR-6502-5p, hsa-miR-1825, hsa-miR-34a-5p, hsa-miR-548z, hsa-miR-3182, hsa-miR-27a-5p, hsa-miR-6840-3p, hsa-miR-1229-3p, hsa-miR-3689b-3p, hsa-miR-4719, hsa-miR-6500-3p, hsa-miR-1343-5p, hsa-miR-5008-3p, hsa-miR-4762-5p, hsa-miR-6734-3p, hsa-miR-4778-3p, hsa-miR-425-3p, hsa-miR-3934-5p, hsa-miR-300, hsa-miR-367-5p, hsa-miR-548aq-3p, hsa-miR-3614-5p,
hsa-miR-6867-5p, hsa-miR-519c-3p, hsa-miR-24-3p, hsa-let-7b-3p, hsa-miR-548g-5p, hsa-miR-1273c, hsa-miR-455-3p, hsa-miR-1301-5p, hsa-miR-4786-5p, hsa-miR-5195-3p, hsa-miR-584-5p, hsa-miR-377-3p, hsa-miR-4715-3p, hsa-miR-1909-5p, hsa-miR-4682, hsa-miR-519d-3p, hsa-miR-370-3p, hsa-miR-5682, hsa-miR-8083, hsa-miR-4641, hsa-miR-4306, hsa-miR-98-5p, hsa-miR-223-5p, hsa-miR-1277-5p, hsa-miR-3689a-3p,
hsa-miR-3140-3p, hsa-miR-6822-3p, hsa-miR-1273h-5p, hsa-miR-1303, hsa-miR-150-5p, hsa-miR-30b-3p, hsa-miR-7151-5p, hsa-miR-3124-3p, hsa-miR-3620-3p, hsa-miR-664b-3p, hsa-miR-218-5p, hsa-miR-3120-3p, hsa-miR-4666a-3p, hsa-miR-503-5p, hsa-miR-4744, hsa-miR-4267, hsa-miR-25-3p, hsa-miR-766-3p, hsa-miR-6787-3p, hsa-miR-504-5p, hsa-miR-8067, hsa-miR-623, hsa-miR-4722-3p, hsa-miR-7157-3p, hsa-miR-2277-3p,
hsa-miR-2355-5p, hsa-miR-6074, hsa-miR-203a-5p, hsa-miR-548bb-3p, hsa-miR-499b-3p, hsa-miR-3606-3p, hsa-miR-196a-5p, hsa-miR-219b-3p, hsa-miR-3612, hsa-miR-92a-3p, hsa-miR-183-3p, hsa-miR-658, hsa-miR-4684-5p, hsa-miR-4789-5p, hsa-miR-552-5p, hsa-miR-499a-3p, hsa-miR-302e, hsa-miR-302f, hsa-miR-4477a, hsa-miR-1322, hsa-miR-4433b-5p, hsa-miR-4433a-3p, hsa-miR-1296-5p, hsa-miR-373-3p, hsa-miR-3147,
hsa-miR-513a-3p, hsa-miR-548x-3p, hsa-miR-5088-3p, hsa-miR-5192, hsa-miR-4652-3p, hsa-miR-3692-3p, hsa-miR-6726-3p, hsa-miR-7976, hsa-miR-2113, hsa-miR-580-3p, hsa-miR-4668-3p, hsa-miR-215-5p, hsa-miR-3665, hsa-miR-335-5p, hsa-miR-5700, hsa-miR-8084, hsa-miR-7110-3p, hsa-miR-4524a-5p, hsa-miR-627-3p, hsa-miR-3941, hsa-miR-26b-5p, hsa-miR-7-5p, hsa-miR-194-5p, hsa-miR-520b-3p, hsa-miR-144-3p,
hsa-miR-6512-3p, hsa-miR-558, hsa-miR-6794-3p, hsa-miR-935, hsa-miR-4486, hsa-miR-5587-5p, hsa-miR-582-5p, hsa-miR-223-3p, hsa-miR-5582-3p, hsa-miR-6885-3p, hsa-miR-541-3p, hsa-miR-548b-3p, hsa-miR-520c-3p, hsa-miR-6070, hsa-miR-448, hsa-miR-515-3p, hsa-miR-548am-3p, hsa-miR-548x-5p, hsa-miR-548ar-3p, hsa-miR-192-3p, hsa-miR-661, hsa-miR-520a-5p, hsa-miR-668-3p, hsa-miR-498-5p, hsa-miR-1185-5p,
hsa-miR-636, hsa-miR-6859-5p, hsa-let-7b-5p, hsa-miR-548ae-3p, hsa-miR-8060, hsa-miR-134-5p, hsa-miR-1910-5p, hsa-miR-1305, hsa-miR-30d-3p, hsa-miR-4287, hsa-miR-101-3p, hsa-miR-192-5p, hsa-miR-6715b-5p, hsa-miR-2276-3p, hsa-miR-6511a-5p, hsa-miR-641, hsa-miR-4307, hsa-miR-7843-3p, hsa-miR-3664-5p, hsa-miR-556-5p, hsa-miR-4463, hsa-miR-30a-3p, hsa-miR-219b-5p, hsa-miR-147a, hsa-miR-20b-5p,
hsa-miR-1180-5p, hsa-miR-6832-3p, hsa-miR-548aw, hsa-miR-1181, hsa-miR-5579-5p, hsa-miR-4282, hsa-miR-4772-3p, hsa-miR-4694-3p, hsa-miR-6780a-5p, hsa-miR-1260b, hsa-miR-8485, hsa-miR-5010-3p, hsa-miR-654-5p, hsa-miR-6868-3p, hsa-miR-892c-3p, hsa-miR-484, hsa-miR-6821-3p, hsa-miR-580-5p, hsa-miR-6516-5p, hsa-miR-1283, hsa-miR-7111-3p, hsa-miR-508-5p, hsa-miR-32-5p, hsa-miR-200c-5p, hsa-miR-148a-3p,
hsa-miR-4763-3p, hsa-miR-649, hsa-miR-539-5p, hsa-miR-95-5p
